Organism: Homo sapiens
Source: Enrichr library MAGMA Drugs and Diseases
Set type: genes mapped to variants associated with a trait
Resource: https://github.com/nybell/drugsets/tree/main/DATA/GENESETS

Genes (32):
NPY VDR AR HTR2C DRD2 FOS HTR1B EHMT2 HTR1D DRD3 HTR2B NFE2L2 HTR1A DRD4 ADRA1B HTR6 IL2 ADRA1A SAG DRD5 LEP ADRA2A MYC DRD1 ADRA2B
ABCB1 HTR7 ADRA2C GDNF CYP1A2 ADRA1D HTR2A

Set: Acromegaly
